cardiac right ventricle morphogenesis
Mus musculus, Gene Ontology annotations

The process in which the right cardiac ventricle is generated and organized.

Identifier: GO:0003215
Parent terms: is a cardiac ventricle morphogenesis
Child terms with annotated genes: cardiac right ventricle formation (4); right ventricular cardiac muscle tissue morphogenesis (3)
Aspect: biological process
Evidence codes: IEP expression pattern; IGI genetic interaction; IMP mutant phenotype; TAS traceable author statement

Genes annotated directly (13):
- Bmpr1a (bone morphogenetic protein receptor, type 1A): involved in, IMP PMID:15073157
- Foxh1 (forkhead box H1): involved in, IMP PMID:15363409
- Gata3 (GATA binding protein 3): involved in, IMP PMID:18955134
- Gata4 (GATA binding protein 4): involved in, IMP PMID:17643447
- Hand2 (heart and neural crest derivatives expressed 2): involved in, TAS PMID:27783597
- Hey2 (hairy/enhancer-of-split related with YRPW motif 2): involved in, IMP PMID:12372254
- Isl1 (ISL1 transcription factor, LIM/homeodomain): involved in, IGI with Ctnnb1 PMID:17519333
- Jag1 (jagged 1): involved in, IMP PMID:19509466
- Ppp1r13l (protein phosphatase 1, regulatory subunit 13 like): acts upstream of or within, IMP PMID:15661756
- Sema3c (sema domain, immunoglobulin domain (Ig), short basic domain, secreted, (semaphorin) 3C): involved in, IEP PMID:19666519
- Sox4 (SRY (sex determining region Y)-box 4): involved in, IMP PMID:16109771
- Tbx20 (T-box 20): involved in, IMP PMID:15843409
- Tgfb2 (transforming growth factor, beta 2): involved in, TAS PMID:20299672; IMP PMID:9217007

Shown not to apply (1):
- Bmp4 (bone morphogenetic protein 4): involved in, IMP PMID:18924235

Further genes annotated to more specific terms (6):
Chd7, Notch1, Smarcd3, Nkx2-5, Zfpm2, Hand1
